Organism: Sus scrofa
Source: Gene Ontology annotations
Aspect: molecular function
Evidence codes: IBA biological aspect of ancestor; IEA electronic annotation

Genes annotated directly (2):
- A0A287B6K9: enables, IBA
- ULBP1 (UL16 binding protein 1): enables, IBA

Genes annotated directly: enables, IBA; IEA (4):
A0A286ZLI7 A0A287A642 LOC100521998 LOC106508817

GO term: natural killer cell lectin-like receptor binding
Binding to a lectin-like natural killer cell receptor.
Identifier: GO:0046703
Synonyms: NK cell lectin-like receptor binding
Parent terms: is a signaling receptor binding
